# nuclear type mitochondrial complex I deficiency 21

Organism: Danio rerio
Source: Alliance of Genome Resources disease annotations
Evidence codes: IEA electronic annotation

A nuclear type mitochondrial complex I deficiency that has material basis in homozygous or compound heterozygous mutation in the NUBPL gene on chromosome 14q12.

Associated genes (1):
- nubpl (nucleotide binding protein-like): implicated via orthology, IEA based on NUBPL (Hsa)

Identifier: DOID:0112088
Synonyms: MC1DN21; NUBPL-RELATED CONDITION
Parent terms: is a autosomal recessive disease; is a nuclear type mitochondrial complex I deficiency
